Organism: Schizosaccharomyces pombe
Source: PomBase single-locus phenotype annotations

Genes whose perturbation gives this phenotype (4):
- adf1 (cofilin): adf1-M3 (amino_acid_mutation, Not assayed or wild type, Other) PMID:22024167; adf1-M2 (amino_acid_mutation, Not assayed or wild type, Other) PMID:22024167
- cdc12 (cytokinetic formin Cdc12): cdc12-4A (amino_acid_mutation, Not assayed or wild type, Other) PMID:24115772
- fim1 (fimbrin): fim1-EA1 (partial_amino_acid_deletion, Overexpression, Other) PMID:11694585
- naa25 (NatB N-acetyltransferase complex regulatory subunit Naa25): naa25delta (deletion, microscopy) PMID:20807799

Phenotype: decreased actin filament binding
A molecular function phenotype in which the binding of a protein to one or more actin filaments occurs to a lower extent than normal. The affected protein may be encoded by the mutated gene, or by a different gene.
Identifier: FYPO:0002656
Synonyms: decreased F-actin binding; decreased protein-protein interaction with actin filament; reduced actin filament binding
Parent terms: is a decreased protein-protein interaction; is a abnormal protein complex binding
